Organism: Sus scrofa
Source: Gene Ontology annotations
Aspect: molecular function
Evidence codes: IEA electronic annotation; ISS sequence or structural similarity

Genes annotated directly (1):
- SCD (stearoyl-CoA desaturase): enables, ISS; IEA

GO term: palmitoyl-CoA 9-desaturase activity
Catalysis of the reaction: hexadecanoyl-CoA + 2 Fe(II)-[cytochrome b5] + O2 + 2 H(+) = (9Z)-hexadecenoyl-CoA + 2 Fe(III)-[cytochrome b5] + 2 H2O.
Identifier: GO:0032896
Synonyms: palmitoyl-CoA delta9-desaturase activity
Parent terms: is a acyl-CoA desaturase activity
